Relations of Homo sapiens FBN3 in curated interaction databases, through Pathway Commons

FBN3 interacts with ANXA7 (IntAct/BioGRID) [PMID 21900206]; BID (IntAct/BioGRID) [PMID 21900206]; C11orf58 (IntAct/BioGRID) [PMID 21900206]; CDKN1A (IntAct/BioGRID) [PMID 21900206]; DAZAP2 (IntAct/BioGRID) [PMID 21900206]; FN1 (IntAct) [PMID 25034023]; GADD45A (IntAct/BioGRID) [PMID 21900206]; GSK3B (IntAct/BioGRID) [PMID 21900206]; NUDT21 (IntAct/BioGRID) [PMID 21900206]; PIK3R3 (IntAct/BioGRID) [PMID 21900206]; RNF123 (BioGRID) [PMID 29676528]; RPN2 (IntAct/BioGRID) [PMID 21900206]; RPS6KA6 (IntAct/BioGRID) [PMID 21900206]; TK1 (IntAct/BioGRID) [PMID 21900206]; TSC22D1 (IntAct/BioGRID) [PMID 21900206].